decreased cell size
Drosophila melanogaster, FlyBase phenotype annotations (phenotypic class, or the anatomical structure affected)

Phenotype that is a decrease in the size of cells in a whole animal or in some specific organ, tissue or clone of cells compared to wild-type. This phenotype is not necessarily accompanied by decreased growth of a tissue - there may be more cells in an otherwise normal volume of tissue.

Identifier: FBcv:0000360
Synonyms: reduced cell size
Parent terms: is a abnormal cell size
Aspect: phenotypic class

Genes whose perturbation gives this phenotype (141):
- 2L0944: 2L0944<2L0944> (somatic clone) PMID:17603107
- 2L1360: 2L1360<2L1360> (somatic clone) PMID:17603107
- 2L1554: 2L1554<2L1554> (somatic clone) PMID:17603107
- 2L1749: 2L1749<2L1749> (somatic clone) PMID:17603107
- 2L2269: 2L2269<2L2269> (somatic clone) PMID:17603107
- 2L2416: 2L2416<2L2416> (somatic clone) PMID:17603107
- 2L2526: 2L2526<2L2526> (somatic clone) PMID:17603107
- 2L2572: 2L2572<2L2572> (somatic clone) PMID:17603107
- 2L2648: 2L2648<2L2648> (somatic clone) PMID:17603107
- 2L2816: 2L2816<2L2816> (somatic clone) PMID:17603107
- 2L2953: 2L2953<2L2953> (somatic clone) PMID:17603107
- 2L3301: 2L3301<2L3301> (somatic clone) PMID:17603107
- 2L3311: 2L3311<2L3311> (somatic clone) PMID:17603107
- 2L3500: 2L3500<2L3500> (somatic clone) PMID:17603107
- 2L3547: 2L3547<2L3547> (somatic clone) PMID:17603107
- 2L3569: 2L3569<2L3569> (somatic clone) PMID:17603107
- 2L3651: 2L3651<2L3651> (somatic clone) PMID:17603107
- 2L3908: 2L3908<2L3908> (somatic clone) PMID:17603107
- 2L3918: 2L3918<2L3918> (somatic clone) PMID:17603107
- 2L3937: 2L3937<2L3937> (somatic clone) PMID:17603107
- 2L3948: 2L3948<2L3948> (somatic clone) PMID:17603107
- 2L4081: 2L4081<2L4081> (somatic clone) PMID:17603107
- 2L4508: 2L4508<2L4508> (somatic clone) PMID:17603107
- 2L4744: 2L4744<2L4744> (somatic clone) PMID:17603107
- Akt (Akt kinase): Akt<1> (somatic clone) PMID:11390358
- AspRS (Aspartyl-tRNA synthetase): AspRS<k05408> (cell autonomous, somatic clone) PMID:10225996
- Axn (Axin): Axn<S044230> (larval stage, somatic clone) PMID:28827348
- bark (bark beetle): bark<L200> (P-stage, somatic clone) PMID:38305711
- blw (bellwether): blw<k04409> (cell autonomous, somatic clone) PMID:10225996
- bor (belphegor): bor<1520> (somatic clone, third instar larval stage) PMID:30735663
- bs (blistered): bs<14> (cell autonomous, somatic clone) PMID:7956840
- btsz (bitesize): btsz<J5-2> (adult stage, recessive) PMID:14581614
- bun (bunched): bun<A-Q922X> (somatic clone) PMID:18226226; bun<GE12327> PMID:18226226; bun<A-Q578X> (recessive, somatic clone) PMID:18226226; 1 more
- Cdc42 (Cell division cycle 42): Cdc42<3> (somatic clone) PMID:10772800
- Cds (CDP-diacylglycerol synthase): Cds<GS8005> PMID:24603715
- chem (chem): chem<5> (embryonic stage) PMID:27920954
- chico (chico): chico<1> PMID:22264732; chico<flp147E> PMID:10399915
- cno (canoe): cno<R2> (somatic clone, third instar larval stage) PMID:28619817
- CycE (Cyclin E): CycE<hs.PR> (embryonic stage) PMID:10207153
- CycG (Cyclin G): CycG<HR7> (adult stage) PMID:26274446
- DCP2 (Decapping protein 2): DCP2<tb> (larval stage) PMID:32591349
- Dlg5 (Discs large 5): Dlg5<Ex13> (larval stage, somatic clone) PMID:32552730; Dlg5<Ex13> (oogenesis, somatic clone) PMID:32552730; Dlg5<KG00748> (oogenesis, somatic clone) PMID:32552730
- Dora (Dorado): Dora<A> (somatic clone) PMID:35940847
- E2f1 (E2F transcription factor 1): E2f1<rM729> (somatic clone, third instar larval stage) PMID:30735663
- eEF5 (eukaryotic translation elongation factor 5): eEF5<01296> PMID:19546244
- Egfr (Epidermal growth factor receptor): Egfr<f37> (somatic clone) PMID:1980740
- ex (expanded): ex<697> (recessive) PMID:10683183
- ft (fat): ft<4> (recessive, somatic clone) PMID:15110045
- gbb (glass bottom boat): gbb<1> (recessive, third instar larval stage) PMID:19914231
- GPHR (Golgi pH Regulator): GPHR<LL03674> PMID:24357227; GPHR<k34> PMID:24357227
- Hcf (Host cell factor): Hcf<HR1> PMID:22174740
- hd (humpty dumpty): hd<Ff> (somatic clone) PMID:15854909
- Hph (HIF prolyl hydroxylase): Hph<02255> (somatic clone, wandering third instar larval stage) PMID:14960278
- hppy (happyhour): hppy<EP-704> (recessive, nutrition conditional) PMID:21267071; hppy<SH1261> (adult stage) PMID:20457147
- Hr96 (Hormone receptor-like in 96): Hr96<1> PMID:19945405
- hts (hu li tai shao): hts<R913fs> (oogenesis, oogenesis) PMID:30559276
- InR (Insulin-like receptor): InR<E19> PMID:11250149; InR<574> (somatic clone, third instar larval stage) PMID:30735663; InR<35> (somatic clone) PMID:11390358; 3 more
- Inx2 (Innexin 2): Inx2<G0016> (somatic clone) PMID:28390801
- kdn (knockdown): Cs1<A> (somatic clone, third instar larval stage) PMID:29909722
- kel (kelch): kel<DE1> (oogenesis, oogenesis) PMID:30559276
- klu (klumpfuss): klu<212lR51C> (somatic clone) PMID:22884370
- kud (kuduk): kud<KO> (oogenesis, somatic clone) PMID:28716842
- l(2)gl (lethal (2) giant larvae): l(2)gl<4> PMID:14657233
- l(3)Me10 (lethal (3) Me10): l(3)Me10<1> (recessive, somatic clone) PMID:15110045
- lic (licorne): lic<d13> (cell autonomous, somatic clone) PMID:19917724
- lilli (lilliputian): lilli<4U5> (recessive, somatic clone) PMID:11171403; lilli<15D1> (recessive, somatic clone) PMID:11171403
- Lk6 (Lk6 kinase): Lk6<15> PMID:15649360
- Lnk (Lnk): Lnk<d07478> PMID:20417156; Lnk<d07478> PMID:20333234; Lnk<Del29> PMID:20333234
- lqfR (liquid facets-Related): lqfR<D66> (somatic clone) PMID:22043285; lqfR<Δ117> (cell autonomous, somatic clone) PMID:19376106; lqfR<Δ117> (larval stage) PMID:19376106
- Lst8 (Lst8): Lst8<1> (somatic clone) PMID:22493059
- LTV1 (LTV1 ribosome biogenesis factor): LTV1<E1> (somatic clone) PMID:25858587
- Mer (Merlin): Mer<3> (recessive) PMID:10683183
- mi (minus): mi<ΔEY22> (somatic clone) PMID:19723762
- mod (modulo): mod<L8> (larval stage) PMID:12834864; mod<L8> PMID:12834864
- mTor (mechanistic Target of rapamycin): mTor<2L1> (somatic clone - Minute background, third instar larval stage) PMID:33683355; mTor<2L19> (somatic clone - Minute background, third instar larval stage) PMID:33683355; mTor<ΔP> (somatic clone - Minute background, third instar larval stage) PMID:33683355; 8 more
- MTPAP (mitochondrial poly(A) polymerase): MTPAP<C> (somatic clone, third instar larval stage) PMID:29909722
- Myc (Myc): Myc<PG45> (third instar larval stage) PMID:16260605; Myc<PL35> (third instar larval stage) PMID:16260605; Myc<4> PMID:15128666; 5 more
- myo (myoglianin): myo<Δ1> (larval stage) PMID:32633716
- N (Notch): N<55e11> (oogenesis, somatic clone) PMID:11390359; N<X81K1> (oogenesis, somatic clone) PMID:11390359
- Nct (Nicastrin): Nct<agro> (oogenesis, somatic clone) PMID:11782316
- Nf1 (Neurofibromin 1): Nf1<E2> (adult stage) PMID:21949657
- Nipped-B (Nipped-B): Nipped-B<407> (adult stage) PMID:26544867
- Ns3 (Nucleostemin 3): Ns3<G0431> PMID:18628395
- Orct2 (Organic cation transporter 2): Orct2<R161> PMID:16774996; Orct2<R107> (cell autonomous, somatic clone) PMID:16774996
- osi (orsai): osi<100B> (larval stage) PMID:36266680
- p38b (p38b MAP kinase): p38b<d27> (adult stage, recessive) PMID:19917724
- park (parkin): park<Δ21> PMID:15073152
- path (pathetic): path<KG06640> PMID:15843412
- Pdk1 (Phosphoinositide-dependent kinase 1): Pdk1<5> (cell autonomous, recessive, somatic clone) PMID:11752451
- Pi3K92E (Phosphatidylinositol 3-kinase 92E): Pi3K92E<A> (recessive, somatic clone) PMID:15454083
- PIP4K (Phosphatidylinositol 5-phosphate 4-kinase): PIP4K<29> (larval stage) PMID:23530222
- Pis (Phosphatidylinositol synthase): Pis<1> (somatic clone) PMID:24603715
- pit (pitchoune): pit<10> (larval stage) PMID:9716523
- pix (pixie): pix<L17> (somatic clone) PMID:16291791
- PolE1 (DNA polymerase epsilon subunit 1): PolE1<pl10R> (recessive, third instar larval stage) PMID:21898761
- Polr1B (RNA polymerase I subunit B): Polr1B<k16513> (somatic clone) PMID:15723055
- pros (prospero): pros<17> (embryonic stage, somatic clone) PMID:17141154
- Prp40 (pre-mRNA processing factor 40): Prp40<18.2> (somatic clone, third instar larval stage) PMID:32094262
- put (punt): put<135> (somatic clone, spermatogenesis) PMID:9334286
- Pvr (PDGF- and VEGF-receptor related): Pvr<5363> (somatic clone) PMID:22722927
- Rab5 (Rab5): Rab5<2> (larval stage, somatic clone) PMID:30735514
- Ras85D (Ras oncogene at 85D): Ras85D<ΔC40B> (somatic clone) PMID:17174922; Ras85D<KP> PMID:19840402
- RecQ4 (RecQ4 helicase): RecQ4<14> (recessive) PMID:19572017
- Rheb (Ras homolog enriched in brain): Rheb<2D1> (somatic clone) PMID:12766775; Rheb<26.2> (somatic clone) PMID:18604198; Rheb<3M2> (somatic clone) PMID:12766775
- rl (rolled): rl<Sem.MB.UAS> (adult stage) PMID:21949657
- RNaseZ (Ribonuclease Z): RNaseZ<ED24> (cell autonomous, somatic clone) PMID:23867108
- rumi (rumi): rumi<79> (pupal stage, heat sensitive) PMID:27807076
- Rx (Retinal Homeobox): Rx<10155> (somatic clone, third instar larval stage) PMID:27455861; Rx<10155> (P-stage, somatic clone) PMID:27455861; Rx<10155> (embryonic stage) PMID:27455861
- S6k (Ribosomal protein S6 kinase): S6k<unspecified> (cell autonomous, somatic clone) PMID:10497130; S6k<l-1> (somatic clone) PMID:12172555; S6k<l-1> PMID:10497130; 1 more
- scny (scrawny): scny<Δ43> (larval stage, recessive) PMID:32637412; scny<Δ43> (larval stage, somatic clone) PMID:40646716; scny<C181S-1> (larval stage, somatic clone) PMID:40646716
- Seipin (seipin): Seipin<null> (somatic clone) PMID:24807223
- SERCA (Sarco/endoplasmic reticulum Ca(2+)-ATPase): SERCA<Kum170> (somatic clone) PMID:24807223
- Sgsf (Salivary gland-derived secreted factor): Sgsf<KO> (larval stage) PMID:35196492
- shep (alan shepard): shep<BG00836> (pharate adult stage, recessive) PMID:30630880
- shn (schnurri): shn<7.1> (somatic clone, spermatogenesis) PMID:9334286; shn<3.3> (somatic clone, spermatogenesis) PMID:9334286
- sl (small wing): sl<9> (adult stage, dominant, somatic clone) PMID:22132213; sl<2> (adult stage) PMID:22132213
- sle (slender lobes): sle<057> (pupal stage) PMID:15848394
- slif (slimfast): slif<1> PMID:14505573
- Smox (Smad on X): Smox<F4> (late third instar larval stage) PMID:23293296
- sNPF (short neuropeptide F precursor): sNPF<c00448> PMID:18344986
- Sox100B (Sox100B): Sox100B<d1> (adult stage, somatic clone) PMID:32032550
- Ssrp (Structure specific recognition protein): Ssrp<G2947> (larval stage) PMID:38719542
- Tcs3 (Threonyl-carbamoyl synthesis 3): Tcs3<unspecified> (somatic clone) PMID:26063805
- tn (thin): tn<ΔA> (third instar larval stage) PMID:32223900
- Tom40 (Translocase of outer membrane 40): Tom40<CRISPR> (somatic clone, third instar larval stage) PMID:29909722
- Torsin (torsin): Torsin<KO78> (larval stage) PMID:34313336
- Tre1 (Trapped in endoderm 1): Tre1<attP> (adult stage, somatic clone) PMID:38096817
- trol (terribly reduced optic lobes): trol<JO271.49> (larval stage) PMID:36343860
- Trpm (Transient receptor potential cation channel, subfamily M): Trpm<28> PMID:20889130
- tsl (torso-like): tsl<Δ> (adult stage, recessive) PMID:23959885
- ttm50 (tiny tim 50): ttm50<Gp99> PMID:17435247; ttm50<CRISPR> (somatic clone, third instar larval stage) PMID:29909722
- Ubx (Ultrabithorax): Ubx<1> (cell autonomous, somatic clone) PMID:12679108
- upd2 (unpaired 2): upd2<Δ3-62> (adult stage) PMID:23021220
- vap (vacuolar peduncle): vap<KS67> (larval stage, somatic clone) PMID:30735514
- vib (vibrator): vib<133> (larval stage, somatic clone) PMID:29482721
- vri (vrille): vri<2> (somatic clone) PMID:12835382; vri<k05901> (somatic clone) PMID:12835382; vri<5R5.24> (somatic clone) PMID:12835382; 2 more
- wcy (wacky): wcy<A> (somatic clone) PMID:26812014
- Whamy (WHAMM and JMY related): Whamy<Δ109> (P-stage) PMID:26675239; Whamy<Δ65> (P-stage) PMID:26675239
- wts (warts): wts<x1> (larval stage, somatic clone) PMID:12202036; wts<x1> (somatic clone, third instar larval stage) PMID:26996505
- yki (yorkie): yki<B5> (oogenesis, somatic clone) PMID:32552730
- Zif (Zinc-finger protein): Zif<1L15> (somatic clone, third instar larval stage) PMID:30735663
